Organism: Schizosaccharomyces pombe
Source: PomBase single-locus phenotype annotations

Genes whose perturbation gives this phenotype (4):
- ppr10 (protein Ppr10): ppr10delta (deletion, quantitative PCR) PMID:29878109
- ppr6 (PPR-repeat protein ppr6): ppr6delta (deletion, quantitative PCR) PMID:29878109
- ppr3 (PPR repeat-containing protein Ppr3): ppr3delta (deletion, quantitative PCR) PMID:29878109
- ppr4 (translation regulator Ppr4): ppr4delta (deletion, quantitative PCR) PMID:29878109

Phenotype: increased level of cell wall organization gene mRNA during vegetative growth
A cell phenotype observed in the vegetative growth phase of the life cycle in which the amount of one or more cell wall organization RNAs measured in a cell is higher than normal (i.e. higher than observed in wild-type cells). Cell wall organization RNAs are transcribed from genes whose products are involved in assembly, alteration, or disassembly of the cell wall.
Identifier: FYPO:0006597
Synonyms: increased level of cell wall organization gene RNA during vegetative growth; increased level of cell wall organization gene transcripts during vegetative growth; increased level of cell wall remodeling gene mRNA during vegetative growth
Parent terms: is a increased RNA level during vegetative growth
